GO term: establishment of meiotic sister chromatid cohesion
Species: Sus scrofa
Database: Gene Ontology annotations
Description: The process in which the sister chromatids of a replicated chromosome become joined along the entire length of the chromosome during S phase during a meiotic cell cycle.
Identifier: GO:0034089
Parent terms: is a establishment of sister chromatid cohesion; part of meiotic sister chromatid cohesion
Aspect: biological process
Evidence codes: IBA biological aspect of ancestor

Genes annotated directly (1):
- STAG3 (STAG3 cohesin complex component): involved in, IBA
